Organism: Danio rerio
Source: Gene Ontology annotations
Aspect: molecular function
Evidence codes: IEA electronic annotation

Genes annotated directly (1):
- fads2 (fatty acid desaturase 2): enables, IEA

GO term: acyl-CoA (8-3)-desaturase activity
Catalysis of the reaction: (8Z,11Z,14Z)-eicosatrienoyl-CoA + 2 Fe(II)-[cytochrome b5] + 2 H+ + O2 = (5Z,8Z,11Z,14Z)-eicosatetraenoyl-CoA + 2 Fe(III)-[cytochrome b5] + 2 H2O. Can also use a substrate with 3 double bonds (a (8Z,11Z,14Z,17Z)-eicosatetraenoyl-CoA) and add a fourth double bond (a (5Z,8Z,11Z,14Z,17Z)-eicosapentaenoyl-CoA).
Identifier: GO:0062076
Synonyms: acyl-CoA D5-desaturase activity; acyl-CoA delta(5)-desaturase activity; acyl-CoA delta5-desaturase activity
Parent terms: is a acyl-CoA desaturase activity
